Organism: Homo sapiens
Source: DrugCentral

Targets (4):
- EPHX2 (epoxide hydrolase 2): pIC50 5.55; enzyme
- ABCB1 (ATP binding cassette subfamily B member 1): transporter
- ADRB1 (adrenoceptor beta 1): pKi 6.62; gpcr
- ADRB2 (adrenoceptor beta 2): pKi 6.05; gpcr

Compound: talinolol
